Organism: Homo sapiens
Source: Harmonizome dataset COMPARTMENTS Text-mining Protein Localization Evidence Scores
Set type: cellular component
Association: protein-cellular component associations from automated text-mining of biomedical literature
Measurement: association by text-mining

Genes (36):
- TSEN54 (tRNA splicing endonuclease subunit 54)
- TSEN34 (tRNA splicing endonuclease subunit 34)
- DGCR8 (DGCR8 microprocessor complex subunit)
- DROSHA (drosha ribonuclease III)
- TSEN2 (tRNA splicing endonuclease subunit 2)
- DDX5 (DEAD-box helicase 5)
- VRK1 (VRK serine/threonine kinase 1)
- DICER1 (dicer 1, ribonuclease III)
- MIR21 (microRNA 21)
- XPO5 (exportin 5)
- TARBP1 (tRNA guanosine 2 -O-methyltransferase TARBP1)
- DCAF12 (DDB1 and CUL4 associated factor 12)
- DDX17 (DEAD-box helicase 17)
- MIR22 (microRNA 22)
- AGO2 (argonaute RISC catalytic component 2)
- XRN2 (5'-3' exoribonuclease 2)
- PHAX (phosphorylated adaptor for RNA export)
- OXA1L (OXA1L mitochondrial inner membrane insertase)
- VMP1 (vacuole membrane protein 1)
- DDX19B (DEAD-box helicase 19B)
- NEUROG2 (neurogenin 2)
- FOXN1 (forkhead box N1)
- MIR146A (microRNA 146a)
- MIR145 (microRNA 145)
- TARBP2 (TARBP2 subunit of RISC loading complex)
- PDCD4 (programmed cell death 4)
- HAT1 (histone acetyltransferase 1)
- ILF3 (interleukin enhancer binding factor 3)
- AGO1 (argonaute RISC component 1)
- DHX9 (DExH-box helicase 9)
- AIRE (autoimmune regulator)
- SMAD3 (SMAD family member 3)
- LRRK2 (leucine rich repeat kinase 2)
- TARDBP (TAR DNA binding protein)
- RNASEH2A (ribonuclease H2 subunit A)
- ELAVL1 (ELAV like RNA binding protein 1)

Gene set: endoribonuclease complex
A protein complex which is capable of endoribonuclease activity. (Gene Ontology, GO_1902555)
